# Depression

Organism: Homo sapiens
Source: Harmonizome dataset DisGeNET Gene-Phenotype Associations
Set type: phenotype
Association: gene-phenotype associations curated from genetic association studies
Measurement: genetic association by data aggregation from genome-wide association and other genetic association studies

A condition characterized by pervasive dysphoric mood, loss of interests, and inability to experience pleasure. (Human Phenotype Ontology, HP_0000716)

Genes (394):
MEA1 ACOT7 LTBP3 SPG7 PGC SIRT1 BRCA2 GHSR MMP9 METAP2 MAOB FLAD1 AKR1C2 SV2A OXTR LIPA RELN GET1 CFLAR CYP2C19 ACAD8 GALR2 AMY1A ITIH4 ADAR
HTT GATA1 GRAP2 HTR2C AGO2 SERPINA5 MSTO1 NCAM1 ADIPOQ DHDDS ADRA1A NR3C1 FTO CNTN3 IFT122 SLC5A7 IL17A ST8SIA4 ARR3 EGF CTNNB1 AHSA1 IGFBP5 CDS1 R3HDML
GAD1 ELK3 ARSD SNAP25 AIMP2 CLOCK CRP FGF9 ABHD14B NPPA CRTAP GDNF LGI1 S100A10 LBP GPR42 GCG FLT4 SCLY IFNG DRD2 ACKR3 PLA2G15 IL2 ADAMTS2
CNTF PER2 ENDOU NEFL CCL20 SCD5 IFNA13 KCNK2 DRD4 RARA SCN2A NNT CYP3A4 WASF2 OAS1 ABCB6 EDNRA AMY1B NOS1 TRAF6 FMR1 P2RX7 CXCL10 MOS CACNA1C
ACSS2 IGF1 GRIK4 IL1RN IL13 HTR1A BRCA1 LINC02210-CRHR1 KDR KCNE1 TSPAN31 APP DEGS1 RPE65 P2RY1 CRHR1 PRL TFAP2B PTEN TCF20 ITIH3 APOE EGFR SMCP IL1B
BCHE AVP RAPGEF6 GLRX3 GRIA1 KSR2 TAT HCLS1 AGRP SLC6A4 NBAS P2RX5 ABCC9 POR TPSG1 LEP FXN MGAT5 CYP1A1 ACTBL2 POTEM IL5 NRN1 CASR GRN
STAT1 HP KHSRP ADRB2 LRRK2 TRIM13 ABCB1 MOCOS SLC6A3 CD38 PTH NGF SIGMAR1 IL18 FKBP4 MAOA PDGFB IL10 OPN1SW IFNA1 REM1 SGCA TTR AIM2 NANS
P2RX6 RASGRF1 CCN6 AP2B1 PACC1 P2RY2 FGF20 IL6ST HSD11B2 PROC AR VSX1 IL2RB PSG6 WASF1 BPI JUND IFI35 LIPG KCNS1 DCC UBXN11 P2RX1 EXOSC6 HCRTR2
SHBG TSPO TIMP1 IL1A ADRA2B AMY1C PER3 SHC4 WASF3 GATA3 HCRT SP100 ACTG1 CD200R1 HTR1D CIB1 TNFRSF1B AGT KRT7 CXCL8 INS SCN10A COMT JUN RAB40B
FOS MPST GBA1 MTOR NTF3 CRK TNFRSF1A CRH BAG3 PROM1 ST3GAL4 AHI1 MT-CO2 P2RX3 CHRNA5 CARTPT FOSB CHPT1 FOLH1 JUNB TRD RORA UROD FKBP5 CCL2
DNASE1L3 SAGE1 P2RX2 IFNAR1 CYP2D6 CYTIP TNF LPAR2 MAP3K10 ACE GRIN1 TGFB1 CPD MEST PI3 IL6 MCIDAS CYP1B1 TAL1 PAM SERPINE1 P2RX4 TPH1 WDHD1 ARRB1
GAD2 CST3 PLXNB1 HPD GNB3 RAPSN IDO1 LARS1 FHL5 CRY1 MAP2 ALB SIT1 MED12 GJA1 COPE ARTN PON1 NR3C2 KMO NRG1 DYM DRD1 EPG5 PLA2G1B
TRIT1 FAAH SET PSEN1 ETV3 ACHE GCH1 TCF3 ATF7IP TYMS IL1R1 MORC1 CRHBP RETN SGSM3 NCKAP5 SMUG1 USE1 CNR1 CAPS AMH EBPL MTHFR ZC4H2 CALCA
SULT1A1 PAEP IFNB1 MAPK1 LPP DDX53 CRMP1 PDE4D MCC STAR SYNDIG1 PER1 CXADR SYNJ2 RNF19A PYCARD UBE2Z FASN BDNF SNCA CSF2 REN HMGB1 PKD2L1 TH
CAT MTNR1B SSTR4 IDS NMT1 PTGS2 BRS3 AKT1 SCPEP1 IL18BP LAMC2 SLC18A2 ARSI C1QL1 ACCS MTNR1A NR1I3 GAL POLDIP2 HTR2A ESR1 CYP19A1 OPRM1 CD34 TXNRD2
ACTG2 SIGLEC7 MAPK14 CUX1 MUSK SOS1 PPARG CXCR6 PRKAR1A FOXO1 DAO VDR SERPINA3 PSIP1 NLRP3 NOS3 TPH2 NKPD1 RENBP

Link: https://www.disgenet.org/browser/0/1/0/C0743072
